Organism: Homo sapiens
Source: ChEA3, ARCHS4 co-expression library
Content: the 300 genes whose expression follows the factor's most closely across public RNA-seq samples

Co-expressed genes (300):
GATA3 PGR SLC39A6 XBP1 TBC1D9 TRIM37 FOXA1 GFRA1 SPDEF TRPS1 ANXA9 RPS6KB1 CSDE1 NCOA3 BCAS3 ZNF217 GRHL2 USP32 SPTSSB STARD10 MLPH KRT8 PSMD6 CDH1 ESRP2
HRAS BRIP1 SMARCD2 CELSR2 TMEM64 SCGB2A2 AKT1 APPBP2 SEMA3C GREB1 ATP8A2P1 CERS2 MYO5C CLTC IRX3 ANKRD30A CYB561 SFRP4 HID1 SCUBE2 SULF2 ERBB3 KRT19 STC2 CACNG4
IGF1 THSD4 HEATR6 AZGP1 PREX1 IRS1 HSPB1 KRT18 ALDH3B2 EMP2 IRX5 LLGL2 GSE1 CREB3L4 HIPK1 IGSF3 TTC39A FKBP4 WWP1 EPN3 DLG5 SLC9A2 KRT80 KCTD3 SYTL2
DCPH1 SLC25A24 RBBP8NL CST9 SH3GLB2 CACNA1H CELSR1 NRAS SSH3 ZNF703 NHERF1 TNRC18P1 TRIM33 SACK1H PRMT6 ZBTB42 PRLR CTTN GALNT6 RERG ERGIC1 SEC16A PPM1D BMP7 TSPAN13
SMIM14 ZNF512B DOK7 HOXC13 MGP CPT1A EFHD1 PIEZO1 CDC42BPG CA12 PARD6B TPD52L1 RAD23B APH1A EEF1A2 SLC7A2 SACK1B ENSA NHSL3 FAM120A IQANK1 ADIPOR2 MED13L AP1S1 NPY1R
RHBDF1 BLTP2 MED13 PTPA BCAM NHERF2 TMEM150C EEIG1 RAB1B CYP4Z1 H2AJ VN1R53P NAT1 CYP4F23P AGR3 VANGL1 ZNF664 ERLIN2 SEMA3F TFAP2C LMX1B N4BP3 AP1M2 SREBF1 EEIG2
ESRP1 LRATD2 CENPB ADAMTS19 GOLGB1 TMEM132A SLC2A4RG TSPAN15 JPT2 ELAPOR1 CORO1B KRT8P2 PLEKHF2 CANT1 G6PD CDC50B MBOAT1 TDRD5 JUP TMEM161BP1 TBC1D9B CCND1 RGL2 ZMYND11 NECTIN2
ANO1 CDC42BPB ARHGAP35 TRPM7 NUMA1 GRAMD4P8 GNPNAT1 PCDHGB5 THOC7 INHBB VMP1 COX6C NMD3 RAB25 RTN4RL1 TJP3 CLDN3 INPPL1 IL6ST HOXC11 HOXC8 ADCY6 OR7E4P PRICKLE2 FZD6
PPDPF SLC38A1 EIF4B GNB2 TERT NPEPL1 RHPN1 CNOT12 DDR1 OR4A45P RHOB TAOK2 FREM2 BCL9L GDF7 CRABP2 NBPF4 BICDL2 EPHB4 PROM2 UBR5 ABCC11 ATOSA OR1F2P TANC2
MYOF OR10D1P EPPK1 TSKU PTPRF RHOD OR5D18 NBPF6 ERMP1 TCEAL1 ABCC5 EIF4G1 GASK1B UBE2Z MMP11 GPD1L MARK2P11 MUC1 SSR1P2 HDLBP ANKRD52 ZNF965P PTPRK HACD2 PPP1R3D
IL20RA HOXC9 GIPC1 ARF3 SERPINA6 STC1 VAPB CHD6 UGDH PLCG1 SLC22A5 GAPDHP57 NR2F2 NUCKS1 KIAA1217 PCNX3 OOSP1P2 INPP4B RARG MREG ELMO3 ATP2C2 HDGF GJD3 SLC25A10
SCRIB SP1 CGN PAK4 GRINA WWC1 SLC19A2 CYP2T1P SETD7 KDM2A CCDC47 RXRA TRAF7 ULK1 PURB SAPCD2 VAV3 ZNF552 TPBG FXYD3 GTF2I ESR2 SYCP2 BDKRB2 TEX2

Transcription factor: ESR1 (estrogen receptor 1)
